hsa-miR-3177-3p
Homo sapiens, DIANA-TarBase v9

Targets supported by Chimeric fragments (3):
- C6orf120 (chromosome 6 open reading frame 120)
- ELOVL7 (ELOVL fatty acid elongase 7)
- RBM3 (RNA binding motif protein 3)

Targets supported by HITS-CLIP (2):
- LAPTM4A (lysosomal protein transmembrane 4 alpha)
- TIMM8B (translocase of inner mitochondrial membrane 8 homolog B)

Targets supported by PAR-CLIP (119):
ABHD17B, ABR, AKAP1, AKAP12, AP2S1, AP3D1, ARID5B, ARL8B, ASB1, ASH1L, ATP2C2, ATP6AP1, BAP1, BRD4, C11orf24, CCT3, CHTOP, CTSA, DAXX, DCXR, DDX41, DNAJB9, DTNA, DTX3, DVL1,
EEF2, EFNB1, EHD4, EIF2B2, ELOF1, FAM20C, FEM1A, FHIP1B, FLNA, FLNB, FLOT2, FN1, FYTTD1, FZD8, GPI, GPRC5A, GRK2, GTF3C3, GTPBP2, HDLBP, HELZ2, HIPK2, HUWE1, INSIG1, ITGA3,
ITGB4, JMY, JPT2, KRT8, LAD1, LDOC1, LIF, LITAF, MAP1B, MDK, MEX3A, MLEC, MLLT1, MORC2, MSI2, MSMP, MUC5B, MYDGF, NFIX, NIT2, NMT2, ODC1, P4HB, PDXK, PFN3,
PKM, PKP1, POLR1A, POP5, PPP1CB, PRRC2C, PSMD14, PXN, RAPGEF1, RHPN2, RNF123, RNF31, RPS19, SAMD4B, SC5D, SCAP, SCRIB, SEMA3F, SEMA7A, SEZ6L2, SFT2D2, SLC12A5, SLC25A6, SLC35F5, SLC5A6,
SLPI, STC2, SYPL1, TACSTD2, TET3, TIMP2, TLN1, TMEM179B, TNFRSF6B, TPM4, TUT1, U2AF2, UBE2O, ULK3, USP36, XBP1, YWHAE, ZFHX3, ZZEF1
